Gene list: FHA
Species: Homo sapiens
Database: Enrichr library Pfam InterPro Domains
Set type: genes whose proteins contain a domain or belong to a family
Resource: ftp://ftp.ebi.ac.uk/pub/databases/interpro/

Genes (31):
- AFDN (afadin, adherens junction formation factor)
- AGGF1 (angiogenic factor with G-patch and FHA domains 1)
- CEP170 (centrosomal protein 170)
- CEP170B (centrosomal protein 170B)
- CHEK2 (checkpoint kinase 2)
- CHFR (checkpoint with forkhead and ring finger domains)
- FHAD1 (forkhead associated phosphopeptide binding domain 1)
- FOXK1 (forkhead box K1)
- FOXK2 (forkhead box K2)
- IPR000253
- KIF13A (kinesin family member 13A)
- KIF13B (kinesin family member 13B)
- KIF14 (kinesin family member 14)
- KIF16B (kinesin family member 16B)
- KIF1A (kinesin family member 1A)
- KIF1B (kinesin family member 1B)
- KIF1C (kinesin family member 1C)
- MCRS1 (microspherule protein 1)
- MDC1 (mediator of DNA damage checkpoint 1)
- MKI67 (marker of proliferation Ki-67)
- NBN (nibrin)
- PHLDB1 (pleckstrin homology like domain family B member 1)
- PPP1R8 (protein phosphatase 1 regulatory subunit 8)
- RADIL (Rap associating with DIL domain)
- RNF8 (ring finger protein 8)
- SLC4A1AP (solute carrier family 4 member 1 adaptor protein)
- SLMAP (sarcolemma associated protein)
- SNIP1 (Smad nuclear interacting protein 1)
- TCF19 (transcription factor 19)
- TIFA (TRAF interacting protein with forkhead associated domain)
- TIFAB (TIFA inhibitor)
